Gene set: regulation of cell division (GO:0051302)
Species: Danio rerio
Database: FishEnrichr library GO Biological Process 2018
Set type: genes annotated to a Gene Ontology biological process

Genes (14):
- tp53 (tumor protein p53)
- cetn4 (centrin 4)
- brca2 (BRCA2 DNA repair associated)
- rab11fip4a (RAB11 family interacting protein 4 (class II) a)
- aurka (aurora kinase A)
- blm (BLM RecQ like helicase)
- rab11fip3 (RAB11 family interacting protein 3 (class II))
- cetn2 (centrin 2)
- rack1 (receptor for activated C kinase 1)
- aurkb (aurora kinase B)
- fgf1a (fibroblast growth factor 1a)
- klhl21 (kelch like family member 21)
- rab11fip4b (RAB11 family interacting protein 4 (class II) b)
- mtrex (Mtr4 exosome RNA helicase)
